Set: abnormal thyroid gland isthmus morphology
Species: Mus musculus (genes given as human orthologs)
Database: Harmonizome dataset MPO Gene-Phenotype Associations
Description: any structural anomaly of the narrow median bridge that joins together the lower thirds of the two lateral (right and left) lobes of the thyroid gland and usually covers the second and the third tracheal rings; the thyroid isthmus is variable in presence and size, can change shape and size, and can encompass a cranially extending pyramid lobe (lobus pyramidalis or processus pyramidalis), remnant of the thyroglossal duct (Mammalian Phenotype Ontology, MP_0013162)
Link: http://www.informatics.jax.org/searches/Phat.cgi?id=MP:0013162
Set type: phenotype
Association: gene-phenotype associations from phenotyping studies of knockout mice
Measurement: association by various assays depending on phenotype

Genes (1):
HOXA3
